MLLT3 human tf ARCHS4 coexpression
Homo sapiens, Enrichr library ARCHS4 TFs Coexp

Set type: genes whose expression correlates most with the named gene across public RNA-seq samples
Resource: http://amp.pharm.mssm.edu/archs4

Genes (299):
ABC7-42418200C9.1, AC005752.10, AC006509.7, AC008132.13, AC008686.1, AC073055.2, AC073065.3, AP1M1, APOBEC3D, APOOL, ARHGEF26, ARID3A, ARIH1, ASPA, ATAD3C, AVL9, BCDIN3D, BMPR1B, BPNT1, BTBD7P1, BTN3A2, C1orf167, C4orf36, CABP4, CACNA1A,
CACNA1D, CACNG2, CADM1, CAMK2B, CCNI2, CD47, CEP41, CEP43, CHMP3, CHST5, CIBAR1P2, CICP27, CMB9-22P13.1, CNNM2, CNOT6L, CNR2, CNTLN, COA8, COG7, COMMD4, CPEB1, CTD-2299E8.1, CTD-2521M24.4, DMAC2L, DNAJC28,
DNASE1, DNMT3A, DPP6, DSPP, EFCAB12, EI24, EML6, EMX2, ERCC4, ERN2, FAM107A, FAM124A, FAM184B, FAM197Y6, FAM197Y8, FBXO48, FKBP9P1, FLRT2, FLVCR1, FOXF2, FOXP1, FSCN1P1, GBP1P1, GCM1, GDPGP1,
GFPT1, GJD2, GMFB, GPLD1, GPM6A, GPR35, GPR85, GSDMA, GTF2H5, GTF2IP13, GTF2IP7, GUCY2EP, H4C15, HDHD3, HEPACAM, HMGN1P14, HNRNPA1P40, HNRNPA1P54, HNRNPABP1, HS3ST1, HS3ST4, HSP90AB7P, HSPA4, HTATSF1P1, HYCC2,
IBA57, IFNL3P1, IRF2BPL, KB-1980E6.2, KBTBD13, KCNG4, KCNJ15, KCNJ2, KCNJ3, KCTD19, KLLN, KRT17P8, KRT8P24, LCMT2, LIN52, LIPH, LMOD3, LPIN3, LRRC69, LYRM1, LYRM4, MACC1, MAFF, MARCHF6, MARCKSL1P2,
MARVELD2, MARVELD3, MAS1, MAST4, MAVS, ME2, MED19, MEIS1, MEMO1, MIDEAS, MIX23, MIXL1, MMAB, MOGAT3, MORC2, MTHFD2P1, MYO10, MYO15A, NAALADL2, NABP1, NAP1L1P3, NCR1, NDUFV3, NEDD4L, NEGR1,
NEK8, NEUROD1, NEUROD2, NIFKP4, NLRP9P1, NOG, NOVA2, NPFFR1, NTNG1, NUCLEOLINP1, NUGGC, ONECUT3, OR7E12P, OVOL3, P2RX2, PAN3, PAQR7, PAX5, PCDHA5, PCDHB1, PCDHGA10, PCDHGA6, PDCD6IPP2, PDE11A, PDGFA,
PDZD7, PGBD4, PHB1P18, PHC3, PIAS2, PIGB, PLAG1, PLD5, POU3F1, PPARA, PRRG3, RAB12, RAD52, RAD54L2, RASGEF1B, RBM22P2, RGS16, RHD, RIC3, RILPL1, RIPPLY3, RNF122, RNF150, RNF168, RNF24,
RP11-1094M14.7, RP11-10O17.1, RP11-111M22.2, RP11-113I24.1, RP11-115L11.1, RP11-144O23.22, RP11-154D6.2, RP11-179A10.2, RP11-229P13.2, RP11-24B13.2, RP11-290O12.1, RP11-292B8.2, RP11-324H7.1, RP11-334E6.2, RP11-346I3.2, RP11-350G24.2, RP11-354K4.1, RP11-358L22.2, RP11-424M22.1, RP11-473P24.2, RP11-484L7.1, RP11-617J18.1, RP11-628J14.1, RP11-667M19.9, RP11-694O4.1,
RP11-707M1.1, RP11-820K3.2, RP11-93O17.2, RP4-569D19.5, RP5-928E24.4, RPL32P3, RPS6KA6, RPSAP48, RSKR, RSU1P2, SCAND2P, SCIN, SCLY, SCRG1, SENP2, SHOX, SINHCAFP3, SIX3, SLC24A2, SLC25A45, SLC25A48, SLC2A4, SLC60A2P1, SLITRK2, SLITRK4,
SLITRK5, SPATA17, SPATA4, SPECC1, SRGAP1, STAG2, STPG1, STUM, SULT1A1, SUZ12P1, SYT14, TBC1D7, TCF3P1, TMEM145, TNFSF13B, TPH1, TRABD2A, TRIM13, TRIML2, TSLIG1, TTC28, TTPA, TTPAL, TXN2, UBE2W,
UBTFL9, USP8, VDAC1P10, VDAC1P8, VRK3, WIPF3, YIPF4, Z97634.3, ZBTB8A, ZC3H18, ZC3H8, ZDHHC15, ZNF26, ZNF302, ZNF414, ZNF419, ZNF527, ZNF557, ZNF688, ZNF835, ZNF99, ZNG1C, ZNG1E, ZNHIT1
